glycyl-tRNA aminoacylation
Sus scrofa, Gene Ontology annotations

The process of coupling glycine to glycyl-tRNA, catalyzed by glycyl-tRNA synthetase. The glycyll-tRNA synthetase is a class-II synthetase. The activated amino acid is transferred to the 3'-OH group of a glycine-accepting tRNA.

Identifier: GO:0006426
Parent terms: is a tRNA aminoacylation for protein translation
Child terms with annotated genes: mitochondrial glycyl-tRNA aminoacylation (1)
Aspect: biological process
Evidence codes: IEA electronic annotation

Genes annotated directly (1):
- GARS1 (glycyl-tRNA synthetase 1): involved in, IEA
